Organism: Homo sapiens
Source: Enrichr library GTEx Tissues V8 2023
Set type: genes expressed above or below average in a tissue or tissue sample
Resource: https://gtexportal.org/home/

Up-regulated or higher (100):
STK10, HBQ1, KIR3DL2, CEACAM3, PADI4, GZMA, FMNL1, AKNA, GZMM, CTSW, FCAR, AOAH, DOK2, PRAM1, CYTIP, SLC4A1, KLRB1, PRF1, TREM1, PGLYRP1, KIR2DL1, NKG7, R3HDM4, ZAP70, CD300LB,
CXCR4, FCRL6, HBA2, IL2RG, PLAUR, CARD19, WAS, TBX21, HCST, LCP2, FBXO7, NCR3, ARHGAP45, CD300A, SIPA1, CD300E, MFSD2B, GZMH, HBM, GATA1, ITGAL, RELT, KIR2DL3, C5AR1, CD247,
HCAR3, HCAR2, EPB42, NFKBID, ADGRG3, SLA2, DHX34, TSPAN32, PSTPIP1, RAC2, CD96, CD5, SYTL3, PRSS57, NCR1, HBA1, GNLY, KIR2DS4, LIM2, ARRB2, CCL5, CCL4, CD6, HBD, SLC2A3,
SLC25A37, CD7, SLC25A39, GYPC, GZMB, PYHIN1, FCN1, FKBP8, LSP1, NINJ1, TGFB1, TNFRSF1B, SH2D2A, GTPBP1, MEFV, TAGAP, OSM, CAMP, HBB, NLRP3, ADIPOR1, MPP1, KIR3DL1, CD3E, MXD1

Gene list: Whole Blood Male 60-69
